ETNK2 (Homo sapiens): relations recorded in MSigDB transcription factor motif sets

ETNK2 has its expression controlled by MAZ; TFAP4.